Otaria flavescens: curated Gene Ontology annotations
Source: UniProt-GOA
Evidence codes: ISS sequence or structural similarity

NADH dehydrogenase (ubiquinone) activity (molecular function, GO:0008137)
- MT-ND4L (NADH-ubiquinone oxidoreductase chain 4L): enables, ISS

cytoplasm (cellular component, GO:0005737)
- MX1 (Interferon-induced GTP-binding protein Mx1): located in, ISS

mitochondrial inner membrane (cellular component, GO:0005743)
- MT-CYB (Cytochrome b): located in, ISS
- MT-ND4L: located in, ISS

respiratory chain complex I (cellular component, GO:0045271)
- MT-ND4L: part of, ISS
